# positive regulation of adenylate cyclase-activating G protein-coupled receptor signaling pathway

Organism: Saccharomyces cerevisiae S288C
Source: Gene Ontology annotations
Aspect: biological process
Evidence codes: IGI genetic interaction; IMP mutant phenotype

Any process that activates or increases the frequency, rate or extent of an adenylate cyclase-activating G protein-coupled receptor signaling pathway.

Genes annotated directly (1):
- RHO5 (Rho family GTPase RHO5): involved in, IGI with RAS2 PMID:40924759; IMP PMID:40924759

Identifier: GO:0106071
Synonyms: positive regulation of adenylate cyclase-activating G-protein coupled receptor signaling pathway
Parent terms: is a positive regulation of G protein-coupled receptor signaling pathway; is a regulation of adenylate cyclase-activating G protein-coupled receptor signaling pathway
Regulates: positively regulates adenylate cyclase-activating G protein-coupled receptor signaling pathway
